# TG(18:1(11Z)/22:5(4Z,7Z,10Z,13Z,16Z)/22:4(7Z,10Z,13Z,16Z))

Organism: Homo sapiens
Source: Harmonizome dataset HMDB Metabolites of Enzymes
Set type: metabolite
Association: protein-metabolite associations by manual literature curation
Measurement: association by literature curation

Genes (34):
APOA1, APOA4, APOA5, APOB, APOC3, APOE, CD36, CEL, CES1, CETP, CPT1A, CPT1B, CPT2, DGAT1, DGAT2, LIPA, LIPC, LIPE, LIPF, LIPG, LPL, MGLL, MOGAT1, MOGAT2, MOGAT3,
MTTP, P4HB, PLB1, PNLIP, PNLIPRP1, PNLIPRP2, PNPLA3, PNPLA4, SLC27A1

Link: http://www.hmdb.ca/metabolites/HMDB49546
